# Granule associated serine proteases of immune defence

Organism: Homo sapiens
Source: HGNC gene groups

References: PMID:25205732.

Members (12):
AZU1, CFD, CMA1, CTSG, ELANE, GZMA, GZMB, GZMH, GZMK, GZMM, PRSS57, PRTN3

Identifier: HGNC group 1636
